chaperone-mediated autophagy translocation complex disassembly
Mus musculus, Gene Ontology annotations

The disaggregation of a chaperone-mediated autophagy translocation complex into its constituent components.

Identifier: GO:1904764
Synonyms: CMA translocation complex disassembly
Parent terms: is a protein-containing complex disassembly
Aspect: biological process
Evidence codes: IEA electronic annotation; ISO sequence orthology; ISS sequence or structural similarity

Genes annotated directly (1):
- Hspa8 (heat shock protein family A (Hsp70) member 8): involved in, ISS; ISO; IEA
